NGEF (Homo sapiens): relations recorded in curated interaction databases

NGEF interacts with ACTR10 (IntAct/BioGRID) [PMID 28514442, 33961781]; ACTR1B (IntAct/BioGRID) [PMID 28514442, 33961781]; ADAM10 (IntAct) [PMID 25036101]; ATP5F1C (IntAct/BioGRID/HPRD) [PMID 16169070]; C7orf25 (IntAct/BioGRID) [PMID 21900206]; C8orf33 (IntAct/BioGRID) [PMID 21900206]; CAND1 (BioGRID) [PMID 32203420]; CDC42 (IntAct) [PMID 18256687]; CDK9 (BioGRID) [PMID 32203420]; CHCHD3 (BioGRID) [PMID 32203420]; CIRBP (BioGRID) [PMID 32203420]; CLPP (IntAct/BioGRID) [PMID 32203420]; CMAS (BioGRID) [PMID 33961781]; COPA (BioGRID) [PMID 32203420]; COPE (IntAct/BioGRID) [PMID 32203420]; COPG1 (BioGRID) [PMID 32203420]; CSE1L (BioGRID) [PMID 32203420]; CSTF2 (BioGRID) [PMID 32203420]; CTNND1 (BioGRID) [PMID 32203420]; DDX42 (BioGRID) [PMID 32203420]; DEPDC1B (IntAct/BioGRID) [PMID 32203420]; EIF3D (IntAct/BioGRID) [PMID 32203420]; EIF4G2 (IntAct/BioGRID) [PMID 32203420]; EPHA4 (BioGRID/HPRD) [PMID 11336673]; FAM118B (IntAct/BioGRID) [PMID 21900206].
NGEF interacts with FEM1A (BioGRID) [PMID 33961781]; FGFR3 (IntAct) [PMID 32814053]; GLUD1 (BioGRID) [PMID 32203420]; GORASP1 (BioGRID) [PMID 33961781]; GRN (IntAct) [PMID 32814053]; GSN (IntAct) [PMID 32814053]; HCFC2 (BioGRID) [PMID 33961781]; HCK (IntAct/BioGRID) [PMID 25814554]; HNRNPL (BioGRID) [PMID 28611215]; HRAS (IntAct) [PMID 32814053]; HSPB1 (IntAct) [PMID 32814053]; HTATSF1 (BioGRID) [PMID 33961781]; HTT (IntAct) [PMID 32814053]; KIF1B (IntAct) [PMID 32814053]; KPNA2 (BioGRID) [PMID 32203420]; LCOR (IntAct) [PMID 35914814]; LONP1 (BioGRID) [PMID 32203420]; LRPAP1 (BioGRID) [PMID 32203420]; LRRN1 (BioGRID) [PMID 33961781]; MICOS13 (BioGRID) [PMID 32203420]; MRPL44 (IntAct/BioGRID) [PMID 21900206]; MRS2 (IntAct/BioGRID) [PMID 28514442, 33961781]; NEFL (BioGRID) [PMID 32203420]; NOL7 (BioGRID) [PMID 32203420]; NOP58 (BioGRID) [PMID 32203420].
NGEF interacts with NUDT21 (IntAct/BioGRID) [PMID 21900206]; NUP35 (IntAct/BioGRID) [PMID 32203420]; NUP43 (BioGRID) [PMID 26912792]; PPIB (BioGRID) [PMID 32203420]; PRKCD (IntAct/BioGRID) [PMID 28514442, 33961781]; PRKCI (IntAct/BioGRID) [PMID 28514442, 33961781]; PSMD3 (BioGRID) [PMID 32203420]; PSPC1 (BioGRID) [PMID 32203420]; RAC1 (IntAct) [PMID 18256687]; RHOA (IntAct/BioGRID) [PMID 18256687, 31871319, 32203420]; RHOB (IntAct) [PMID 19637314]; RIF1 (BioGRID) [PMID 32203420]; RNF11 (IntAct) [PMID 32814053]; RPRD1A (BioGRID) [PMID 32203420]; SERPINH1 (BioGRID) [PMID 32203420]; SF3B5 (BioGRID) [PMID 32203420]; SF3B6 (BioGRID) [PMID 32203420]; SFXN1 (BioGRID) [PMID 32203420]; SH2D1A (IntAct/BioGRID) [PMID 25814554]; SLC12A8 (IntAct/BioGRID) [PMID 28514442, 33961781]; SMC1A (BioGRID) [PMID 32203420]; SMO (IntAct/BioGRID) [PMID 28298427]; SSBP1 (BioGRID) [PMID 32203420]; SSR3 (BioGRID) [PMID 32203420]; STOML2 (BioGRID) [PMID 32203420].
NGEF interacts with TAF1D (IntAct/BioGRID) [PMID 21900206]; TFAP4 (BioGRID) [PMID 19505873]; TOMM22 (BioGRID) [PMID 32203420]; TPX2 (BioGRID) [PMID 32203420]; TRIM55 (IntAct/BioGRID) [PMID 31391242]; TRIM63 (BioGRID) [PMID 31391242]; TRIM67 (BioGRID) [PMID 36215168]; TUBB4A (BioGRID) [PMID 32203420]; USP7 (BioGRID) [PMID 36243803]; WFS1 (IntAct) [PMID 32814053]; XRN2 (BioGRID) [PMID 32203420]; ZNF326 (BioGRID) [PMID 32203420].